# HEC-1 (part 2 of 2)

Organism: Homo sapiens
Source: Harmonizome dataset COSMIC Cell Line Gene Mutation Profiles
Set type: cell line
Association: gene-cell line associations by mutation of gene in cell line
Measurement: gene mutation by data aggregation

Genes, continued:
MOGAT3, MON2, MORC2, MORC4, MOV10, MOXD1, MPEG1, MPHOSPH10, MPHOSPH8, MPHOSPH9, MPO, MPP4, MPPED2, MPRIP, MPV17L2, MRAP2, MRC2, MRE11, MRM1, MROH1, MROH2B, MRPL18, MRPL19, MRPL2, MRPL38,
MRPL44, MRPL45, MRPL49, MRPS25, MRTFA, MS4A1, MS4A4E, MS4A6A, MS4A6E, MSH3, MSH6, MSI2, MSL3, MSMO1, MT1H, MT1X, MTBP, MTCL1, MTCL2, MTDH, MTF2, MTFR1, MTHFD2, MTIF2, MTMR12,
MTMR7, MTOR, MTR, MTRF1, MTRF1L, MTSS2, MTTP, MTUS2, MUC12, MUC16, MUC17, MUC19, MUC2, MUC3A, MUC3B, MUC4, MUC5AC, MUC5B, MUC6, MUCL3, MUM1, MUS81, MUSK, MXRA5, MYBBP1A,
MYBPC2, MYBPC3, MYCBP2, MYCL, MYH1, MYH11, MYH15, MYH3, MYH6, MYH7, MYH8, MYH9, MYLK, MYLK4, MYNN, MYO10, MYO15A, MYO16, MYO18A, MYO18B, MYO1A, MYO1C, MYO1E, MYO1F, MYO6,
MYO7A, MYO7B, MYO9A, MYOG, MYOM2, MYORG, MYOZ1, MYSM1, MZF1, MZT2B, N4BP3, NAA16, NAA25, NAB1, NADSYN1, NAGA, NAGLU, NAIF1, NANOS3, NAP1L3, NASP, NAT10, NAV2, NBAS, NBEA,
NBEAL2, NBPF10, NBR1, NCALD, NCAPG2, NCEH1, NCKAP5, NCOA2, NCOA3, NCOA6, NCOR2, NDC1, NDRG4, NDST1, NDST2, NDST3, NDST4, NDUFA11, NDUFA2, NDUFA6, NDUFB3, NDUFC2, NDUFS2, NDUFS3, NEB,
NECAB2, NECTIN1, NEFM, NEIL2, NEIL3, NEK5, NEK6, NELFA, NEMF, NET1, NETO2, NEU4, NEURL4, NEUROD6, NEXMIF, NF1, NF2, NFASC, NFAT5, NFATC1, NFATC2IP, NFATC4, NFE2L2, NFIB, NFIC,
NFKB1, NFRKB, NFX1, NFYA, NGDN, NGEF, NGF, NHEJ1, NHLH2, NHS, NHSL3, NIBAN2, NID1, NINJ2, NINL, NIPBL, NKD2, NKG7, NKPD1, NKTR, NKX6-2, NLGN3, NLRC5, NLRP10, NLRP12,
NLRP14, NLRP2, NLRP4, NLRP5, NLRP6, NLRP7, NLRX1, NME6, NME9, NMRAL1, NMUR1, NNMT, NOC2L, NOD1, NOD2, NOL3, NOL4, NOL8, NOMO1, NOP14, NOP2, NOP58, NOS1, NOS3, NOSTRIN,
NOTCH1, NOTCH2, NOTCH3, NOTUM, NOX4, NPC1, NPC1L1, NPEPPS, NPFFR2, NPHP4, NPIPB15, NPL, NPM2, NPNT, NPR1, NPR2, NPRL2, NPSR1, NQO1, NR1D1, NR1D2, NR1H2, NR1H3, NR3C2, NR4A1,
NR6A1, NRBP2, NRG1, NRG3, NRGN, NRM, NRXN1, NRXN3, NSD1, NSD3, NSFL1C, NSMAF, NSUN2, NSUN7, NT5C, NT5DC3, NT5E, NTMT1, NTN1, NUB1, NUCLEOLIN, NUDCD3, NUDT3, NUDT5, NUDT9,
NUMA1, NUP188, NUP210, NUP210L, NUP214, NUP35, NUP42, NUP50, NUP85, NUP88, NUP98, NUTM2B, NVL, NWD1, NWD2, NXN, NXPH3, NYNRIN, NYX, OAS1, OAS3, OBSCN, OBSL1, OCA2, OCLN,
ODAD2, ODAD3, ODF2, OGDHL, OGFRL1, OGT, OLAH, OLFM4, OLFML2B, OMP, OPA1, OPLAH, OPN5, OR10J3, OR10J5, OR10W1, OR10Z1, OR13C2, OR13C4, OR14K1, OR1C1, OR1K1, OR1N1, OR1Q1, OR2A14,
OR2A5, OR2A7, OR2AG1, OR2AT4, OR2G2, OR2S2, OR2T11, OR2T2, OR2T27, OR2T33, OR2T35, OR2W1, OR4A47, OR4B1, OR4C13, OR4M2, OR4S2, OR51B5, OR51E2, OR51J1, OR51T1, OR52A1, OR52B6, OR52E2, OR52E6,
OR52I2, OR52M1, OR52R1, OR5AC2, OR5AK2, OR5J2, OR5L1, OR5M9, OR5T3, OR6C6, OR6P1, OR7G2, OR8S1, OR8U3, OR9G4, ORAI1, ORC2, ORC3, OSBP2, OSBPL11, OSBPL1A, OSBPL5, OSBPL6, OSBPL7, OSGIN2,
OTC, OTOA, OTOF, OTOG, OTOGL, OTUD4, OTX2, OVCH2, OXCT1, OXNAD1, OXR1, OXSM, OXTR, P3H3, P4HA2, P4HB, PABPC1, PABPC1L, PABPC3, PACRG, PACSIN1, PADI2, PADI3, PADI4, PAFAH1B1,
PAG1, PAGE1, PAH, PAK2, PAK5, PAK6, PALM3, PALS2, PAM, PAN2, PANK4, PANX2, PAPOLA, PAPPA, PAQR4, PARL, PARP1, PARP12, PARP14, PARP3, PARP4, PARP9, PATL1, PAX1, PAX5,
PAXBP1, PBK, PBRM1, PBX2, PCDH10, PCDH11X, PCDH12, PCDH15, PCDH17, PCDH19, PCDH20, PCDH9, PCDHA1, PCDHA11, PCDHA13, PCDHA3, PCDHA4, PCDHA5, PCDHA6, PCDHA7, PCDHA8, PCDHB10, PCDHB15, PCDHB2, PCDHB6,
PCDHB8, PCDHGA10, PCDHGA12, PCDHGA7, PCDHGA9, PCDHGB1, PCDHGB3, PCDHGB4, PCDHGB7, PCED1B, PCF11, PCK1, PCLO, PCM1, PCMTD2, PCNP, PCNT, PCNX1, PCSK2, PCSK6, PCYOX1L, PCYT1B, PDCD11, PDE11A, PDE1C,
PDE4B, PDE4DIP, PDE6A, PDE6C, PDE6G, PDGFRB, PDP2, PDPN, PDPR, PDS5A, PDSS2, PDXDC1, PDZD2, PEAR1, PEG3, PELI3, PELP1, PENK, PER1, PER2, PER3, PEX11G, PEX13, PEX5L, PFKL,
PFKM, PFN3, PGA3, PGAP6, PGK2, PGR, PGS1, PHACTR2, PHACTR3, PHAX, PHF1, PHF11, PHF13, PHF2, PHF20, PHF20L1, PHF24, PHF8, PHGDH, PHIP, PHKA1, PHKA2, PHKG2, PHLDB3, PHLPP1,
PHRF1, PHTF1, PHTF2, PHYHIPL, PI15, PI16, PI4K2A, PI4KA, PIAS4, PICALM, PIDD1, PIEZO1, PIEZO2, PIF1, PIGZ, PIK3C2A, PIK3C2B, PIK3C2G, PIK3C3, PIK3CA, PIK3CD, PIK3R2, PIP, PIP5K1C, PITPNM1,
PITPNM2, PITX1, PIWIL2, PIWIL3, PKD1, PKD1L1, PKD1L2, PKD1L3, PKHD1, PKHD1L1, PKLR, PKN1, PKN2, PKNOX1, PKP1, PKP2, PKP4, PLA1A, PLA2G12B, PLA2G4C, PLA2G4E, PLA2G4F, PLA2G6, PLAC8, PLB1,
PLBD1, PLCB1, PLCB4, PLCD3, PLCE1, PLCG1, PLCG2, PLCL1, PLD2, PLD3, PLD5, PLEC, PLEKHA2, PLEKHA6, PLEKHG2, PLEKHG4B, PLEKHH1, PLEKHH2, PLEKHM2, PLIN3, PLIN4, PLK1, PLK2, PLOD1, PLOD3,
PLPPR2, PLPPR4, PLVAP, PLXNA2, PLXNB1, PLXNB2, PLXNB3, PLXNC1, PLXND1, PMF1, PML, PMM2, PMP2, PNKP, PNLIP, PNMA8B, PNMT, PNPLA1, PNPLA5, PODXL2, POFUT2, POLD1, POLE, POLH, POLI,
POLL, POLN, POLR1A, POLR1E, POLR3C, POLR3F, POLRMT, POM121L12, POMT1, POMT2, POP1, POSTN, POTED, POTEH, POU2F2, POU6F1, POU6F2, PPARGC1A, PPARGC1B, PPFIA1, PPFIA3, PPFIA4, PPFIBP2, PPID, PPIP5K1,
PPL, PPM1A, PPM1G, PPM1J, PPM1L, PPP1CB, PPP1R12A, PPP1R12B, PPP1R13B, PPP1R13L, PPP1R15A, PPP1R16A, PPP1R16B, PPP1R26, PPP2CB, PPP2R1A, PPP2R1B, PPP2R5B, PPP2R5C, PPP2R5D, PPP3CB, PPP4C, PPP4R3A, PPP6R2, PRAG1,
PRAMEF1, PRAMEF12, PRB2, PRDM13, PRDM15, PRDM4, PRDM5, PRDM7, PRDM9, PRF1, PRG4, PRICKLE1, PRICKLE3, PRKAR1B, PRKAR2A, PRKCE, PRKCG, PRKDC, PRL, PRLH, PRMT1, PRMT8, PROC, PROKR2, PRORP,
PROS1, PRPF39, PRPF40A, PRPF40B, PRPF8, PRPH, PRPSAP1, PRPSAP2, PRR14L, PRR15L, PRR21, PRR23A, PRR23C, PRR4, PRRC2C, PRRG1, PRRT2, PRSS27, PRSS35, PRSS54, PRSS55, PRUNE2, PRX, PSAP, PSD,
PSD3, PSD4, PSEN1, PSG1, PSG3, PSG5, PSG9, PSMA1, PSMA4, PSMA7, PSMB3, PSMB5, PSMB9, PSMC6, PSMD12, PSMD5, PSMD8, PSTK, PTBP1, PTCD1, PTCH1, PTCH2, PTGDR, PTGES, PTGES3L-AARSD1,
PTGFR, PTGFRN, PTGS1, PTH1R, PTK2, PTK2B, PTK7, PTP4A1, PTPN13, PTPN21, PTPN23, PTPN3, PTPN4, PTPN5, PTPRB, PTPRC, PTPRD, PTPRE, PTPRF, PTPRG, PTPRH, PTPRK, PTPRM, PTPRN, PTPRN2,
PTPRR, PTPRT, PTPRU, PTPRZ1, PTTG1, PUF60, PVRIG, PWP2, PWWP2B, PXDNL, PYGB, PYGO2, PYY, QARS, QPRT, QRICH1, QRICH2, QSER1, QTMAN, R3HDM1, R3HDM2, RAB11FIP1, RAB11FIP2, RAB13, RAB17,
RAB27A, RAB29, RAB3GAP1, RAB3GAP2, RAB40B, RAB8A, RABEP1, RABGAP1, RABGAP1L, RAC2, RACGAP1, RAD1, RAD21L1, RAD50, RAD51AP2, RAD52, RAD54L, RAE1, RALGAPB, RALGPS1, RANBP17, RANBP2, RANBP3, RANGAP1, RAP1A,
RAP1GAP2, RAPGEF1, RAPGEF2, RAPGEF4, RAPH1, RARS2, RASA2, RASAL1, RASAL2, RASD1, RASEF, RASGEF1A, RASGRF2, RASGRP2, RASGRP3, RASSF4, RASSF9, RAVER2, RBAK, RBBP6, RBBP7, RBL1, RBM15B, RBM39, RBM47,
RBM4B, RBPJ, RBPJL, RC3H2, RCAN1, RECK, RECQL4, RECQL5, REG3A, RELL2, RELN, RELT, REN, RETSAT, REV1, REV3L, RFTN1, RFTN2, RFX6, RFX7, RGL1, RGMA, RGPD4, RGS17, RGS3,
RGS6, RGS9, RHOBTB1, RHOBTB2, RHOH, RHPN2, RIC3, RIC8B, RICTOR, RILPL1, RIMBP3, RIMKLA, RIMKLB, RIMS3, RIN1, RIOK3, RIPK1, RIPK4, RLF, RMDN2, RNF10, RNF114, RNF122, RNF135, RNF148,
RNF151, RNF157, RNF169, RNF17, RNF186, RNF19A, RNF19B, RNF213, RNF216, RNF44, RNH1, RNPC3, RNPEPL1, RNPS1, ROBO1, ROBO2, ROBO4, RP1, RP1L1, RPA1, RPA2, RPAP3, RPE, RPGRIP1L, RPL14,
RPL22, RPL3L, RPL6, RPN2, RPRD2, RPRML, RPS26, RPS6KA1, RPS6KC1, RPS8, RPS9, RPTN, RPTOR, RPUSD4, RRAD, RRAGC, RRAGD, RRAS, RREB1, RRN3, RRP1, RRP1B, RSF1, RSPH6A, RTEL1,
RTKN, RTL9, RTN1, RTN3, RTN4RL1, RUBCNL, RUFY1, RUFY2, RUFY4, RUNDC3A, RUSC1, RYR1, RYR2, RYR3, S100A1, S100A10, S100A13, S100A7P3, SAA2, SACK1B, SACK1F, SACS, SALL1, SALL4, SAMD10,
SAMD3, SAMD4A, SAMD4B, SAMD7, SAMD8, SAMSN1, SARAF, SARDH, SART1, SASH3, SATB1, SATB2, SATL1, SAXO2, SBF1, SBF2, SBK1, SC5D, SCAF1, SCAF4, SCAI, SCAP, SCAPER, SCARA3, SCARF2,
SCCPDH, SCG3, SCLY, SCML4, SCN10A, SCN11A, SCN2A, SCN4A, SCN5A, SCN8A, SCN9A, SCNM1, SCNN1B, SCNN1D, SCNN1G, SCRIB, SCRN2, SCTR, SCUBE1, SCUBE3, SDAD1, SDF4, SDK1, SDK2, SDR9C7,
SDSL, SEBOX, SEC14L2, SEC16A, SEC16B, SEC24C, SEC61A1, SEL1L3, SELE, SELENBP1, SELENON, SEMA3A, SEMA3C, SEMA3F, SEMA3G, SEMA4B, SEMA4G, SEMA6B, SEMA6C, SEMA6D, SENP5, SEPHS1, SEPTIN1, SEPTIN10, SEPTIN3,
SEPTIN4, SEPTIN9, SERAC1, SERINC3, SERPINA11, SERPINB1, SERPINB13, SERPINH1, SERPINI2, SETBP1, SETD1A, SETD1B, SETD3, SETD7, SETDB2, SEZ6L, SEZ6L2, SF3A1, SF3B1, SF3B3, SFPQ, SFSWAP, SGIP1, SGK2, SGMS1,
SGMS2, SGO1, SGSM1, SGSM2, SGSM3, SH2B3, SH2D3C, SH2D4A, SH2D7, SH3GL1, SH3GL2, SH3KBP1, SH3RF1, SH3TC1, SH3TC2, SHANK1, SHANK2, SHANK3, SHH, SHLD2, SHMT1, SHOC2, SHPRH, SHROOM2, SHROOM3,
SHROOM4, SI, SIAE, SIAH3, SIGLEC1, SIK2, SIK3, SIM2, SIMC1, SIN3B, SIPA1L1, SIPA1L3, SIRPB1, SIRT2, SIRT3, SIRT4, SIX3, SKA3, SKI, SLAIN2, SLC10A5, SLC12A2, SLC12A3, SLC12A4, SLC12A5,
SLC12A7, SLC12A8, SLC12A9, SLC14A2, SLC15A2, SLC15A5, SLC16A6, SLC17A1, SLC17A7, SLC1A1, SLC1A2, SLC1A5, SLC1A7, SLC22A11, SLC22A3, SLC22A6, SLC22A7, SLC22A9, SLC25A10, SLC25A12, SLC25A13, SLC25A19, SLC25A27, SLC25A28, SLC25A34,
SLC25A38, SLC26A1, SLC26A11, SLC26A9, SLC27A1, SLC27A4, SLC28A3, SLC29A1, SLC29A3, SLC2A8, SLC30A5, SLC30A9, SLC32A1, SLC34A1, SLC35A2, SLC35A5, SLC35F3, SLC35H1, SLC36A2, SLC36A4, SLC38A10, SLC38A12, SLC38A4, SLC38A5, SLC38A6,
SLC38A8, SLC39A6, SLC43A1, SLC43A3, SLC44A1, SLC45A1, SLC46A1, SLC4A1, SLC4A11, SLC4A1AP, SLC4A3, SLC52A3, SLC5A1, SLC5A11, SLC5A8, SLC60A2, SLC66A1, SLC67A1, SLC67A2, SLC6A1, SLC6A13, SLC6A17, SLC6A2, SLC6A20, SLC6A7,
SLC6A8, SLC71A2, SLC75A1, SLC7A1, SLC7A10, SLC7A14, SLC7A6, SLC8A3, SLC9A5, SLC9C1, SLC9D1, SLCO1A2, SLCO4A1, SLCO4C1, SLFN13, SLFN5, SLIT1, SLIT3, SLX4, SMAD4, SMAP2, SMARCC1, SMARCD2, SMARCD3, SMC1A,
SMC6, SMG1, SMG5, SMG9, SMPD2, SMPD4, SMTNL1, SMURF2, SMYD4, SNAI2, SNAP47, SNCAIP, SND1, SNED1, SNPH, SNRK, SNTA1, SNTB1, SNW1, SNX13, SNX20, SNX21, SNX30, SNX32, SON,
SORBS2, SORCS2, SORL1, SOS1, SOWAHC, SOX14, SOX2, SOX8, SP140L, SPAG8, SPANXN3, SPATA13, SPATA20, SPATA24, SPATA31D1, SPATA31D4, SPATS2L, SPDEF, SPDL1, SPECC1L, SPEF1, SPEG, SPEN, SPHK1, SPHK2,
SPIC, SPICE1, SPIDR, SPIRE1, SPIRE2, SPMAP2, SPNS2, SPOPL, SPPL2A, SPPL2C, SPRED1, SPRY4, SPSB3, SPTA1, SPTB, SPTBN1, SPTBN2, SPTBN4, SPTLC2, SPTY2D1, SQLE, SQOR, SRCAP, SREBF1, SREBF2,
SRGAP2, SRGAP3, SRP68, SRRM2, SRSF6, SSBP2, SSH1, SSNA1, SSRP1, SSTR1, SSTR3, SSTR4, SSU72, SSX4, SSX6P, ST14, ST18, ST3GAL1, ST6GALNAC1, STAB1, STAB2, STAC, STAG2, STAG3, STAP2,
STAR, STARD6, STARD9, STAT2, STAT5B, STAU2, STK10, STK11IP, STK32A, STK36, STK38, STK38L, STOM, STOML3, STRA6, STRADA, STRADB, STRC, STRN4, STS, STX3, STX4, STXBP4, STYXL2, SULT1A2,
SULT1C4, SUMF2, SUN5, SUPT5H, SUPT6H, SURF6, SUSD1, SUSD2, SUSD4, SUZ12, SV2A, SV2C, SVEP1, SVIL, SVOP, SWT1, SYAP1, SYBU, SYCP1, SYN1, SYN2, SYNE1, SYNE2, SYNJ1, SYNM,
SYNPO, SYNPO2, SYNPO2L, SYNRG, SYPL1, SYT10, SYT6, SYTL5, SYVN1, TAB3, TACC1, TACC2, TAF1, TAF1C, TAFA5, TAOK2, TAP2, TAPT1, TARBP1, TAS1R1, TAS1R3, TAS2R30, TAS2R60, TAT, TBC1D10B,
TBC1D13, TBC1D20, TBC1D22B, TBC1D26, TBC1D4, TBC1D5, TBKBP1, TBL1XR1, TBR1, TBX1, TBX2, TBX20, TBX3, TBX5, TCEA2, TCERG1L, TCF12, TCFL5, TCHH, TCHHL1, TCHP, TCN2, TCTN2, TDG, TDH,
TDRD1, TDRD12, TDRD5, TDRD9, TEAD3, TECPR1, TECPR2, TECTB, TELO2, TENM2, TENM4, TERT, TES, TET1, TET3, TEX14, TEX15, TEX2, TEX38, TF, TFAP2B, TFAP2C, TFCP2, TFDP3, TFF2,
TFR2, TGFB1I1, TGFB2, TGFBI, TGFBRAP1, TGM2, TGM3, TGM4, THADA, THBS1, THOC2, THOP1, THRA, THSD7A, THSD7B, TIAM1, TICAM1, TIGD3, TIGD6, TIMM44, TJP1, TJP2, TJP3, TK1, TKFC,
TLE2, TLK2, TLL2, TLN1, TLN2, TLR2, TLR3, TLR7, TLX1, TLX3, TM4SF1, TM9SF4, TMC2, TMC3, TMC4, TMCC2, TMCO1, TMED7, TMEM131, TMEM131L, TMEM132A, TMEM132C, TMEM132E, TMEM145, TMEM171,
TMEM175, TMEM178A, TMEM183A, TMEM201, TMEM205, TMEM209, TMEM212, TMEM218, TMEM225, TMEM231, TMEM255B, TMEM39B, TMEM41B, TMEM43, TMEM44, TMEM52B, TMEM63C, TMEM70, TMEM80, TMEM88, TMEM8B, TMEM94, TMOD1, TMOD2, TMPRSS6,
TMPRSS9, TMTC2, TNC, TNFAIP6, TNFRSF10B, TNFRSF11B, TNFRSF14, TNFRSF17, TNFRSF19, TNFRSF1B, TNFRSF21, TNFRSF8, TNFSF14, TNFSF9, TNIK, TNIP3, TNNI3K, TNPO1, TNPO2, TNR, TNRC18, TNRC6A, TNS1, TNXB, TOB1,
TOGARAM1, TOGARAM2, TOMM40L, TOP3A, TOP3B, TOPBP1, TOPORS, TOR1A, TOR1AIP2, TOR3A, TP53, TP53BP1, TP53BP2, TP53I13, TP53INP1, TP53TG1, TP73, TPCN1, TPCN2, TPH2, TPM1, TPR, TPST2, TPTE, TRAF3IP2,
TRAF4, TRAK1, TRANK1, TRAPPC12, TRAPPC8, TRDN, TRERF1, TREX1, TRHDE, TRIM11, TRIM16, TRIM2, TRIM24, TRIM3, TRIM32, TRIM35, TRIM37, TRIM47, TRIM51, TRIM52, TRIM62, TRIM7, TRIM9, TRIO, TRIOBP,
TRIP10, TRIP11, TRIP12, TRMT1L, TRMT44, TRMT5, TROAP, TRPA1, TRPC7, TRPM1, TRPM3, TRPM6, TRPM8, TRPS1, TRPV1, TRPV4, TRPV6, TSC1, TSFM, TSGA10, TSHZ2, TSHZ3, TSKS, TSPAN11, TSPAN16,
TSPAN2, TSPAN33, TSPAN7, TSPYL6, TSSK2, TST, TSTD2, TTC14, TTC22, TTC28, TTC5, TTK, TTLL11, TTLL5, TTLL6, TTLL7, TTN, TTPAL, TTYH1, TTYH2, TUBB1, TUBB2A, TUBB6, TUBD1, TUBG1,
TUBGCP3, TUBGCP4, TUBGCP5, TUBGCP6, TUT4, TUT7, TVP23B, TXNDC16, TXNDC2, TXNL4B, TXNRD1, TXNRD2, TXNRD3, TYK2, TYMS, TYR, TYW2, U2AF1, UAP1L1, UBA1, UBA2, UBA6, UBAC1, UBASH3A, UBASH3B,
UBC, UBE2D4, UBE2I, UBE2L6, UBE3B, UBE3C, UBN1, UBN2, UBP1, UBQLN2, UBQLNL, UBR3, UBR4, UBR5, UBXN11, UBXN2B, UBXN4, UCKL1, UCP2, UCP3, UFD1, UFL1, UGDH, UGGT1, UGGT2,
UGP2, UGT1A5, UGT1A8, UHRF1, UHRF2, UMPS, UNC13B, UNC13D, UNC50, UNC5C, UNC5D, UNC80, UPF2, UPF3A, UPF3B, UPK1A, UPK3A, UQCRFS1, URB1, URB2, URM1, UROC1, USE1, USF3, USH1C,
USH1G, USH2A, USHBP1, USO1, USP10, USP12, USP13, USP19, USP2, USP24, USP25, USP29, USP3, USP31, USP32, USP34, USP40, USP43, USP6NL, USP9X, UST, UTP14C, UTP20, UXS1, VARS2,
VASP, VAV2, VCAN, VCF2, VCL, VDAC3, VDR, VEGFB, VEZF1, VGLL3, VGLL4, VIL1, VIPAS39, VIRMA, VLDLR, VMA12, VN1R1, VN1R4, VPS11, VPS13A, VPS13B, VPS13C, VPS13D, VPS18, VPS33A,
VPS37B, VPS53, VRK2, VRTN, VSIG10L, VSTM1, VWA2, VWA3B, VWA5A, VWA5B1, VWA8, VWCE, VWDE, VWF, WAPL, WARS1, WAS, WASF3, WASHC5, WASL, WBP1, WBP11, WDFY3, WDR11, WDR24,
WDR3, WDR31, WDR36, WDR4, WDR45, WDR7, WDR77, WDR81, WDR88, WDTC1, WFDC3, WFDC9, WIPF2, WIPF3, WIPI2, WNK3, WNK4, WNT2, WNT2B, WNT4, WNT6, WNT8A, WWC3, XAB2, XK,
XKR7, XPO1, XPO5, XPO6, XRN2, XYLB, XYLT2, YAF2, YEATS2, YIPF2, YIPF3, YIPF5, YLPM1, YME1L1, YOD1, YY2, ZBBX, ZBTB10, ZBTB14, ZBTB18, ZBTB20, ZBTB21, ZBTB24, ZBTB40, ZBTB46,
ZBTB47, ZC2HC1C, ZC3H12C, ZC3H13, ZC3H18, ZC3H3, ZC3H4, ZC3H6, ZC3H7A, ZC3H7B, ZCCHC24, ZCCHC4, ZDBF2, ZDHHC17, ZDHHC6, ZEB1, ZFAT, ZFC3H1, ZFHX2, ZFHX3, ZFHX4, ZFP36, ZFP42, ZFP64, ZFP69,
ZFP69B, ZFPM1, ZFX, ZFYVE26, ZFYVE27, ZFYVE28, ZHX2, ZHX3, ZIC2, ZIM2, ZIM3, ZKSCAN1, ZKSCAN7, ZMIZ2, ZMYM1, ZMYM3, ZMYM4, ZMYM6, ZMYND11, ZNF10, ZNF112, ZNF124, ZNF133, ZNF135, ZNF141,
ZNF16, ZNF169, ZNF174, ZNF181, ZNF19, ZNF197, ZNF202, ZNF205, ZNF208, ZNF213, ZNF215, ZNF219, ZNF226, ZNF227, ZNF234, ZNF236, ZNF250, ZNF257, ZNF260, ZNF268, ZNF274, ZNF280A, ZNF280C, ZNF286A, ZNF296,
ZNF3, ZNF317, ZNF318, ZNF319, ZNF324B, ZNF326, ZNF331, ZNF335, ZNF337, ZNF33A, ZNF343, ZNF347, ZNF35, ZNF354C, ZNF365, ZNF366, ZNF367, ZNF383, ZNF384, ZNF395, ZNF407, ZNF41, ZNF418, ZNF429, ZNF436,
ZNF445, ZNF461, ZNF471, ZNF480, ZNF483, ZNF503, ZNF506, ZNF517, ZNF518B, ZNF521, ZNF524, ZNF532, ZNF534, ZNF536, ZNF544, ZNF546, ZNF548, ZNF551, ZNF560, ZNF564, ZNF571, ZNF583, ZNF586, ZNF592, ZNF598,
ZNF605, ZNF609, ZNF618, ZNF619, ZNF623, ZNF627, ZNF629, ZNF641, ZNF644, ZNF646, ZNF664, ZNF665, ZNF670, ZNF671, ZNF677, ZNF691, ZNF696, ZNF70, ZNF701, ZNF704, ZNF705G, ZNF709, ZNF71, ZNF710, ZNF714,
ZNF717, ZNF737, ZNF746, ZNF750, ZNF766, ZNF768, ZNF774, ZNF775, ZNF777, ZNF785, ZNF787, ZNF792, ZNF8, ZNF804A, ZNF827, ZNF841, ZNF862, ZNF92, ZNF93, ZNF99, ZNFX1, ZNG1A, ZNG1C, ZNHIT2, ZNHIT6,
ZNRF2, ZNRF4, ZP2, ZPLD1, ZRANB1, ZSCAN1, ZSCAN18, ZSCAN32, ZSCAN5B, ZSCAN5C, ZSWIM2, ZSWIM4, ZSWIM8, ZWILCH, ZYX, ZZEF1, ZZZ3
